hereditary sensory neuropathy type 1D
Xenopus tropicalis, Alliance of Genome Resources disease annotations

A hereditary sensory and autonomic neuropathy type 1 characterized by adult onset of a distal axonal sensory neuropathy affecting all modalities, often associated with distal ulceration and amputation as well as hyporeflexia, although some patients may show features suggesting upper neuron involvement that has material basis in heterozygous mutation in the ATL1 gene on chromosome 14q.

Identifier: DOID:0070156
Synonyms: hereditary sensory and autonomic neuropathy type 1D; hereditary sensory and autonomic neuropathy type ID; hereditary sensory neuropathy type ID; HSAN1D; HSN1D
Parent terms: is a hereditary sensory and autonomic neuropathy type 1
Evidence codes: IEA electronic annotation

Associated genes (1):
- atl1 (atlastin GTPase 1): implicated via orthology, IEA based on ATL1 (Hsa)
